Thyroid_Eszlinger06_20genes_CTN
Homo sapiens, GeneSigDB

TABLE 2. The 20 genes of the CTN classifier identified by SVM analysis

Tissue: Thyroid
Study organism: Human
Platform: affy_HG-U95Av2
Source paper: PMID 16407496, Table21

Genes (21):
ABCA6 CBX4 CDH13 CDKN1C classifier CTSE CXCL12 DISC1 FGFR1 FGL2 FN1 GATA3 GPM6A H2AC19 H2BC6 IL7 ITGA7 LPL POSTN TLE4 TUSC3
